protein kinase A regulatory subunit binding
Homo sapiens, Harmonizome dataset GO Molecular Function Annotations 2025

Interacting selectively and non-covalently with one or both of the regulatory subunits of protein kinase A. (Gene Ontology, GO_0034237)

Link: http://amigo.geneontology.org/amigo/term/GO:0034237
Set type: molecular function
Association: gene-molecular function associations from curated gene annotations
Measurement: association by literature curation

Genes (24):
- PRKCA (protein kinase C alpha)
- ARFGEF2 (ARF guanine nucleotide exchange factor 2)
- ACBD3 (acyl-CoA binding domain containing 3)
- AKAP1 (A-kinase anchoring protein 1)
- SPATC1L (spermatogenesis and centriole associated 1 like)
- TDRD10 (tudor domain containing 10)
- AKAP8L (A-kinase anchoring protein 8 like)
- RYR2 (ryanodine receptor 2)
- PRRC1 (proline rich coiled-coil 1)
- AKAP5 (A-kinase anchoring protein 5)
- PJA2 (praja ring finger ubiquitin ligase 2)
- AKAP9 (A-kinase anchoring protein 9)
- KCNQ1 (potassium voltage-gated channel subfamily Q member 1)
- GSKIP (GSK3B interacting protein)
- AKAP14 (A-kinase anchoring protein 14)
- WASF3 (WASP family member 3)
- AKAP8 (A-kinase anchoring protein 8)
- EZR (ezrin)
- WASF1 (WASP family member 1)
- AKAP6 (A-kinase anchoring protein 6)
- WASF2 (WASP family member 2)
- AKAP7 (A-kinase anchoring protein 7)
- ARFGEF1 (ARF guanine nucleotide exchange factor 1)
- PRKACG (protein kinase cAMP-activated catalytic subunit gamma)
